Compound: ISOORIENTIN
Species: Homo sapiens
Database: DGIdb

Targets (4):
- KDM4A (lysine demethylase 4A): DTC
- POLI (DNA polymerase iota): DTC
- POLK (DNA polymerase kappa): DTC
- RACGAP1 (Rac GTPase activating protein 1): DTC
